# epilepsy

Organism: Danio rerio
Source: Alliance of Genome Resources disease annotations
Further genes annotated only to more specific terms: 484
Evidence codes: IC inferred by curator; IEA electronic annotation; TAS traceable author statement

A brain disease that is characterized by the occurrance of at least two unprovoked seizures resulting from a persistent epileptogenic abnormality of the brain that is able to spontaneously generate paroxysmal activity and typically manifested by sudden brief episodes of altered or diminished consciousness, involuntary movements, or convulsions.

Associated genes (461):
- tbc1d24: implicated via orthology, IEA based on TBC1D24 (Hsa)
- caspa: marker via orthology, IEA based on Casp12 (Rno) | implicated via orthology, IEA based on Casp1 (Rno)
- dhx9: implicated via orthology, IEA based on mle (Dme)
- grin2aa: implicated via orthology, IEA based on Nmdar2 (Dme)
- caspbl: marker via orthology, IEA based on Casp12 (Rno)
- epoa: implicated via orthology, IEA based on Epo (Rno)
- scn8aa (sodium channel, voltage gated, type VIII, alpha subunit a): implicated via orthology, IEA based on Scn8a (Mmu), para (Dme)
- atp1b1b: implicated via orthology, IEA based on nrv2 (Dme)
- aldh5a1 (aldehyde dehydrogenase 5 family, member A1 (succinate-semialdehyde dehydrogenase)): implicated via orthology, IEA based on Aldh5a1 (Mmu)
- bdnf: implicated via orthology, IEA based on Bdnf (Rno)
- ptpn23b: implicated via orthology, IEA based on PTPN23 (Hsa)
- scn2b: implicated via orthology, IEA based on Scn2b (Rno)
- glud1b: marker via orthology, IEA based on Glud1 (Rno)
- cox7a1 (cytochrome c oxidase subunit 7A1): implicated via orthology, IEA based on COX7A (Dme)
- mbd3a: marker via orthology, IEA based on Mbd3 (Rno)
- scn8ab: implicated via orthology, IEA based on Scn8a (Mmu), para (Dme)
- glud1a: marker via orthology, IEA based on Glud1 (Rno)
- vipb (vasoactive intestinal peptide b): marker via orthology, IEA based on Vip (Rno)
- phf21aa: implicated via orthology, IEA based on PHF21A (Hsa)
- atp1a1a.2: implicated via orthology, IEA based on Atpα (Dme)
- shq1 (SHQ1, H/ACA ribonucleoprotein assembly factor): implicated via orthology, IEA based on SHQ1 (Hsa)
- xrcc1: marker via orthology, IEA based on Xrcc1 (Rno)
- caspb: marker via orthology, IEA based on Casp12 (Rno)
- cacna1ba: implicated via orthology, IEA based on CACNA1B (Hsa), cac (Dme)
- nsrp1: implicated via orthology, IEA based on NSRP1 (Hsa)
- rab3aa: implicated via orthology, IEA based on rab-3 (Cel)
- kcna6a: implicated via orthology, IEA based on Sh (Dme)
- lrp1ab: implicated via orthology, IEA based on LRP1 (Dme)
- stx1b: implicated, TAS PMID:28577986; IC PMID:25362483
- cox7a2l: implicated via orthology, IEA based on COX7A (Dme)
- th: marker via orthology, IEA based on Th (Rno)
- prkg1l: implicated via orthology, IEA based on for (Dme)
- ywhaqb: marker via orthology, IEA based on Ywhaz (Rno)
- kcna1a: implicated via orthology, IEA based on Kcna1 (Mmu), Sh (Dme)
- pigh: implicated via orthology, IEA based on PIGH (Hsa)
- scn12aa: implicated via orthology, IEA based on para (Dme)
- epob: implicated via orthology, IEA based on Epo (Rno)
- mmp9: marker via orthology, IEA based on MMP9 (Hsa)
- arnt2: implicated via orthology, IEA based on ARNT2 (Hsa)
- mtor: implicated via orthology, IEA based on MTOR (Hsa)
- kcnt1b: implicated via orthology, IEA based on SLO2 (Dme)
- unc13a: implicated via orthology, IEA based on unc-13 (Dme)
- top1b: implicated via orthology, IEA based on Top1 (Dme)
- grik2 (glutamate ionotropic receptor kainate type subunit 2): implicated via orthology, IEA based on GRIK2 (Hsa)
- mrps12: implicated via orthology, IEA based on tko (Dme)
- cntnap2b: implicated via orthology, IEA based on Cntnap2 (Rno)
- ache: implicated via orthology, IEA based on ACHE (Hsa)
- becn1: marker via orthology, IEA based on Becn1 (Rno)
- tnfrsf1a: marker via orthology, IEA based on Tnfrsf1a (Rno)
- s100b (S100 calcium binding protein, beta (neural)): marker via orthology, IEA based on S100b (Rno)
- nsfb: implicated via orthology, IEA based on comt (Dme)
- atp1b3b: implicated via orthology, IEA based on nrv2 (Dme)
- cst14b.1: marker via orthology, IEA based on Cstb (Rno)
- marcksl1b: marker via orthology, IEA based on Marcksl1 (Rno)
- exoc8: implicated via orthology, IEA based on EXOC8 (Hsa)
- kcnb1: implicated via orthology, IEA based on KCNB1 (Hsa)
- scn5lab: implicated via orthology, IEA based on para (Dme)
- syt1b: marker via orthology, IEA based on Syt1 (Rno)
- tnika (TRAF2 and NCK interacting kinase a): implicated via orthology, IEA based on mig-15 (Cel)
- ccl35.1: marker via orthology, IEA based on Ccl5 (Rno)
- slc6a1b: marker via orthology, IEA based on Slc6a1 (Rno)
- ube3a: implicated via orthology, IEA based on UBE3A (Hsa), Ube3a (Dme)
- rgs4 (regulator of G protein signaling 4): implicated via orthology, IEA based on Rgs4 (Rno)
- ccnd1: marker via orthology, IEA based on Ccnd1 (Rno)
- mbd2: marker via orthology, IEA based on Mbd2 (Rno)
- tbx1: implicated via orthology, IEA based on TBX1 (Hsa)
- syt1a: marker via orthology, IEA based on Syt1 (Rno)
- drd2a: implicated via orthology, IEA based on DRD2 (Hsa)
- nfascb: implicated via orthology, IEA based on Nrg (Dme)
- mecp2: marker via orthology, IEA based on Mecp2 (Rno)
- chl1b: implicated via orthology, IEA based on Nrg (Dme)
- gja1b: marker via orthology, IEA based on Gja1 (Rno)
- vps50: implicated via orthology, IEA based on VPS50 (Hsa)
- atp1b2a: implicated via orthology, IEA based on nrv2 (Dme)
- rab3ab: implicated via orthology, IEA based on rab-3 (Cel)
- gabrr3a (gamma-aminobutyric acid type A receptor subunit rho3a): implicated via orthology, IEA based on unc-49 (Cel)
- arfgef1 (ARF guanine nucleotide exchange factor 1): implicated via orthology, IEA based on ARFGEF1 (Hsa)
- chrna3: implicated via orthology, IEA based on Chrna3 (Rno)
- kcna1b: implicated via orthology, IEA based on Kcna1 (Mmu), Sh (Dme)
- dync1h1: implicated via orthology, IEA based on dhc-1 (Cel)
- prickle2a: implicated via orthology, IEA based on pk (Dme)
- rgs7a: marker via orthology, IEA based on Rgs7 (Rno)
- atp1a1b (ATPase Na+/K+ transporting subunit alpha 1b): implicated via orthology, IEA based on Atpα (Dme)
- grik5: implicated via orthology, IEA based on Grik5 (Rno)
- grm8b: implicated via orthology, IEA based on Grm8 (Rno)
- atp1a1a.5: implicated via orthology, IEA based on Atpα (Dme)
- atp1a3b: implicated via orthology, IEA based on ATP1A3 (Hsa), Atpα (Dme)
- maptb: implicated via orthology, IEA based on Mapt (Rno)
- cntnap2a: implicated via orthology, IEA based on Cntnap2 (Rno)
- snip1: implicated via orthology, IEA based on SNIP1 (Hsa)
- ripk1l: implicated via orthology, IEA based on Ripk1 (Rno)
- bida: marker via orthology, IEA based on Bid (Rno)
- scn1laa (sodium channel, voltage-gated, type I-like, alpha): implicated via orthology, IEA based on para (Dme)
- fas (Fas cell surface death receptor): marker via orthology, IEA based on Fas (Rno)
- ndel1b (nudE neurodevelopment protein 1-like 1b): implicated via orthology, IEA based on nud-2 (Cel)
- atp1a1a.3 (ATPase Na+/K+ transporting subunit alpha 1a, tandem duplicate 3): implicated via orthology, IEA based on Atpα (Dme)
- msh2: marker via orthology, IEA based on Msh2 (Rno)
- slc38a2: marker via orthology, IEA based on Slc38a2 (Rno)
- vdac1: implicated via orthology, IEA based on Vdac1 (Rno)
- apaf1: implicated via orthology, IEA based on Apaf1 (Rno)
- pld2: marker via orthology, IEA based on Pld2 (Rno)
- alad: marker via orthology, IEA based on Alad (Rno)
- nr3c1: marker via orthology, IEA based on Nr3c1 (Rno)
- si:ch73-383l1.1: marker via orthology, IEA based on Erbb4 (Rno)
- slc24a4a: implicated via orthology, IEA based on zyd (Dme)
- brd1b: marker via orthology, IEA based on Brd1 (Rno)
- lnpkb: implicated via orthology, IEA based on LNPK (Hsa)
- bada: marker via orthology, IEA based on Bad (Rno)
- zgc:173742: implicated via orthology, IEA based on Top1 (Dme)
- gap43 (growth associated protein 43): marker via orthology, IEA based on Gap43 (Rno)
- mink1: implicated via orthology, IEA based on mig-15 (Cel)
- hcn2b: marker via orthology, IEA based on Hcn2 (Rno)
- cita: implicated via orthology, IEA based on Cit (Rno)
- zgc:113516: implicated via orthology, IEA based on eas (Dme)
- itga7: implicated via orthology, IEA based on ina-1 (Cel)
- cdk5r2b: implicated via orthology, IEA based on cdka-1 (Cel)
- eno2 (enolase 2): marker via orthology, IEA based on Eno2 (Rno)
- plp1a: implicated via orthology, IEA based on Plp1 (Rno)
- chka: implicated via orthology, IEA based on CHKA (Hsa)
- ccl35.2 (chemokine (C-C motif) ligand 35, duplicate 2): marker via orthology, IEA based on Ccl5 (Rno)
- eef1a1l3: implicated via orthology, IEA based on TEF2 (Sce)
- ywhaqa: marker via orthology, IEA based on Ywhaz (Rno)
- slc1a1: implicated via orthology, IEA based on Eaat1 (Dme)
- cacna1ab: implicated via orthology, IEA based on cac (Dme)
- il6r: marker via orthology, IEA based on Il6r (Rno)
- egr1: marker via orthology, IEA based on Egr1 (Rno)
- kcna3a: implicated via orthology, IEA based on Sh (Dme)
- ifng1: marker via orthology, IEA based on Ifng (Rno)
- slc1a3b: implicated via orthology, IEA based on Eaat1 (Dme)
- bsnb: implicated via orthology, IEA based on Bsn (Mmu)
- il6st (interleukin 6 cytokine family signal transduce): marker via orthology, IEA based on Il6st (Rno)
- ptprz1b: marker via orthology, IEA based on Ptprz1 (Rno)
- eef1a1l1: implicated via orthology, IEA based on TEF2 (Sce)
- glula: implicated via orthology, IEA based on Glul (Rno)
- gria1a: implicated via orthology, IEA based on GRIA1 (Hsa) | marker via orthology, IEA based on Gria1 (Rno)
- trappc4: implicated via orthology, IEA based on TRAPPC4 (Hsa)
- syt4: marker via orthology, IEA based on Syt4 (Rno)
- slc13a2: implicated via orthology, IEA based on Indy (Dme)
- hes1: implicated via orthology, IEA based on Hes1 (Rno)
- si:dkey-241l7.3: marker via orthology, IEA based on Reg3b (Rno)
- ywhaba (tyrosine 3-monooxygenase/tryptophan 5-monooxygenase activation protein, beta polypeptide a): implicated via orthology, IEA based on Ywhab (Rno)
- abat: implicated via orthology, IEA based on Abat (Rno)
- pigm: implicated via orthology, IEA based on PIGM (Hsa)
- strada: implicated, TAS (s3036) PMID:34083748
- top1mt: implicated via orthology, IEA based on Top1 (Dme)
- ext2: implicated via orthology, IEA based on EXT2 (Hsa)
- kcnh6b: implicated via orthology, IEA based on sei (Dme)
- syn2b: implicated via orthology, IEA based on Syn2 (Mmu)
- fosaa: marker via orthology, IEA based on Fos (Rno)
- eef1a1l2: implicated via orthology, IEA based on TEF2 (Sce)
- si:dkey-241l7.2: marker via orthology, IEA based on Reg3b (Rno)
- itga3b: implicated via orthology, IEA based on ina-1 (Cel)
- si:dkey-241l7.5: marker via orthology, IEA based on Reg3b (Rno)
- nos1: implicated via orthology, IEA based on Nos (Dme)
- prickle2b: implicated via orthology, IEA based on pk (Dme)
- grin2cb: implicated via orthology, IEA based on Nmdar2 (Dme)
- lrp1ba: implicated via orthology, IEA based on LRP1 (Dme)
- nr1i2: marker via orthology, IEA based on Nr1i2 (Rno)
- lnpka: implicated via orthology, IEA based on LNPK (Hsa)
- nfasca: implicated via orthology, IEA based on Nrg (Dme)
- pum1: implicated via orthology, IEA based on PUM1 (Hsa)
- cst14a.1: marker via orthology, IEA based on Cstb (Rno)
- slc1a3a: implicated via orthology, IEA based on Eaat1 (Dme)
- nsfa: implicated via orthology, IEA based on comt (Dme)
- slc12a5b: implicated via orthology, IEA based on Slc12a5 (Mmu), kcc (Dme)
- ccdc88ab (coiled-coil and HOOK domain protein 88ab): implicated via orthology, IEA based on CCDC88A (Hsa)
- hrh3: implicated via orthology, IEA based on Hrh3 (Rno)
- si:ch211-125e6.12: marker via orthology, IEA based on Reg3b (Rno)
- ccdc88aa: implicated via orthology, IEA based on CCDC88A (Hsa)
- oxt: implicated via orthology, IEA based on Avp (Rno)
- grin2ab: implicated via orthology, IEA based on Nmdar2 (Dme)
- zgc:172053: marker via orthology, IEA based on Reg3b (Rno)
- cdk5r2a: implicated via orthology, IEA based on cdka-1 (Cel)
- kcnh2a: implicated via orthology, IEA based on sei (Dme)
- ankhb: marker via orthology, IEA based on Ankh (Rno)
- celf2: implicated, TAS PMID:40066778; TAS (scu104) PMID:40066778
- map4k4: implicated via orthology, IEA based on mig-15 (Cel)
- ank2a: implicated via orthology, IEA based on Ank2 (Dme)
- tacr3l: marker via orthology, IEA based on Tacr3 (Rno)
- wwox: implicated via orthology, IEA based on Wwox (Rno)
- mthfs: implicated via orthology, IEA based on MTHFS (Hsa)
- rtn4a: marker via orthology, IEA based on Rtn4 (Rno)
- bag3: marker via orthology, IEA based on Bag3 (Rno)
- atn1: implicated via orthology, IEA based on ATN1 (Hsa)
- tnfrsf1b: marker via orthology, IEA based on Tnfrsf1b (Rno)
- got2b (glutamic-oxaloacetic transaminase 2b, mitochondrial): marker via orthology, IEA based on Got2 (Rno)
- slc38a3a: marker via orthology, IEA based on Slc38a3 (Rno)
- slc24a6a: implicated via orthology, IEA based on zyd (Dme)
- appb: implicated via orthology, IEA based on APP (Hsa)
- eef1a1a: implicated via orthology, IEA based on TEF2 (Sce)
- wfs1a: marker via orthology, IEA based on Wfs1 (Rno)
- kcnt1a: implicated via orthology, IEA based on SLO2 (Dme)
- sirt1 (sirtuin 1): marker via orthology, IEA based on SIRT1 (Hsa)
- snap25b: implicated via orthology, IEA based on Snap25 (Dme)
- triob: implicated via orthology, IEA based on unc-73 (Cel)
- nde1: implicated via orthology, IEA based on nud-2 (Cel)
- grin1b: implicated, TAS (s3020) PMID:34083748
- mib1: implicated, TAS (hi904Tg) PMID:20943912
- si:ch211-125e6.14: marker via orthology, IEA based on Reg3b (Rno)
- brd1a: marker via orthology, IEA based on Brd1 (Rno)
- lgi1b: implicated via orthology, IEA based on Lgi1 (Rno)
- trioa: implicated via orthology, IEA based on unc-73 (Cel)
- atp1a1a.1: implicated via orthology, IEA based on Atpα (Dme)
- bsna: implicated via orthology, IEA based on Bsn (Mmu)
- grin2ca: implicated via orthology, IEA based on Nmdar2 (Dme)
- ptpn23a: implicated via orthology, IEA based on PTPN23 (Hsa)
- hspa5: marker via orthology, IEA based on Hspa5 (Rno)
- slc31a1: implicated via orthology, IEA based on SLC31A1 (Hsa)
- kcnh2b: implicated via orthology, IEA based on sei (Dme)
- cpsf3: implicated via orthology, IEA based on CPSF3 (Hsa)
- ntrk2a (neurotrophic tyrosine kinase, receptor, type 2a): implicated via orthology, IEA based on Ntrk2 (Rno)
- gdnfa: implicated via orthology, IEA based on GDNF (Hsa)
- arhgef25a: implicated via orthology, IEA based on unc-73 (Cel)
- prickle3: implicated via orthology, IEA based on pk (Dme)
- cdyl: implicated via orthology, IEA based on Cdyl (Mmu)
- rab3b: implicated via orthology, IEA based on rab-3 (Cel)
- map1b: marker via orthology, IEA based on Map1b (Rno)
- srebf2: marker via orthology, IEA based on Srebf2 (Rno)
- nos2b: implicated via orthology, IEA based on Nos (Dme), Nos2 (Mmu)
- tph2: marker via orthology, IEA based on Tph2 (Rno)
- slc12a7b: implicated via orthology, IEA based on kcc (Dme)
- dld: implicated via orthology, IEA based on DLL1 (Hsa)
- kcnt2b: implicated via orthology, IEA based on SLO2 (Dme)
- kcnh5b: implicated via orthology, IEA based on eag (Dme)
- ccnb1: marker via orthology, IEA based on Ccnb1 (Rno)
- bdkrb2: implicated via orthology, IEA based on Bdkrb2 (Rno)
- slc24a3: implicated via orthology, IEA based on zyd (Dme)
- gabbr1a: implicated via orthology, IEA based on Gabbr1 (Rno)
- tacr3a (tachykinin receptor 3a): marker via orthology, IEA based on Tacr3 (Rno)
- rela: marker via orthology, IEA based on Rela (Rno)
- slc6a11b: marker via orthology, IEA based on Slc6a11 (Rno)
- atp1b1a: implicated via orthology, IEA based on nrv2 (Dme)
- nus1: implicated via orthology, IEA based on Tango14 (Dme)
- wasf1: implicated via orthology, IEA based on WASF1 (Hsa)
- pgfa: marker via orthology, IEA based on PGF (Hsa)
- fosl1a: marker via orthology, IEA based on Fosl1 (Rno)
- rac2: implicated via orthology, IEA based on ced-10 (Cel)
- uqcrfs1: marker via orthology, IEA based on Uqcrfs1 (Rno)
- ptgs2a: marker via orthology, IEA based on Ptgs2 (Rno)
- rhogb: implicated via orthology, IEA based on mig-2 (Cel)
- eml1: implicated via orthology, IEA based on Eml1 (Rno)
- slc25a6: implicated via orthology, IEA based on sesB (Dme)
- neurl1aa: marker via orthology, IEA based on Neurl1 (Rno)
- slc12a2: implicated via orthology, IEA based on Ncc69 (Dme), Slc12a2 (Rno)
- rgs7b: marker via orthology, IEA based on Rgs7 (Rno)
- abcb4: implicated via orthology, IEA based on ABCB1 (Hsa)
- ywhabb: implicated via orthology, IEA based on Ywhab (Rno)
- atp1a3a: implicated via orthology, IEA based on ATP1A3 (Hsa), Atpα (Dme)
- eef1a2: implicated, TAS (s3012) PMID:34083748 | implicated via orthology, IEA based on TEF2 (Sce)
- pi4k2a (phosphatidylinositol 4-kinase type 2 alpha): implicated via orthology, IEA based on PI4K2A (Hsa)
- kcna2b: implicated via orthology, IEA based on Sh (Dme)
- snap25a: implicated via orthology, IEA based on Snap25 (Dme)
- ppfibp1b: implicated via orthology, IEA based on PPFIBP1 (Hsa)
- alg14: implicated via orthology, IEA based on ALG14 (Hsa)
- atp6v0a1b: implicated via orthology, IEA based on ATP6V0A1 (Hsa)
- kcnt2a: implicated via orthology, IEA based on SLO2 (Dme)
- depdc5: implicated, TAS PMID:34747399
- abcc2: implicated via orthology, IEA based on Abcc2 (Rno)
- scn4ab: implicated via orthology, IEA based on para (Dme)
- atp6v1b2a: implicated via orthology, IEA based on Atp6v1b2 (Mmu), Vha55 (Dme)
- syn2a: implicated via orthology, IEA based on Syn2 (Mmu)
- nbeaa: implicated via orthology, IEA based on NBEA (Hsa)
- fgfr1b: marker via orthology, IEA based on Fgfr1 (Rno)
- scn1lab: implicated, TAS (s552) PMID:34083748; TAS (s552) PMID:28577986; TAS (s552) PMID:38667299; 1 more | implicated via orthology, IEA based on Scn1a (Rno), Scn2a (Rno), para (Dme); IEA based on Scn1a (Rno)
- scamp5b: implicated via orthology, IEA based on Scamp5 (Mmu)
- atp1b3a: implicated via orthology, IEA based on nrv2 (Dme)
- marcksl1a: marker via orthology, IEA based on Marcksl1 (Rno)
- gad1a: marker via orthology, IEA based on Gad1 (Rno) | implicated via orthology, IEA based on unc-25 (Cel)
- tnikb: implicated via orthology, IEA based on mig-15 (Cel)
- fosab: marker via orthology, IEA based on Fos (Rno)
- erbb4b: marker via orthology, IEA based on Erbb4 (Rno)
- sv2a (synaptic vesicle glycoprotein 2A): implicated, TAS (lv105) PMID:35686059 | implicated via orthology, IEA based on Sv2a (Rno)
- mhc1uba: marker via orthology, IEA based on Azgp1 (Rno)
- casp8 (caspase 8, apoptosis-related cysteine peptidase): implicated via orthology, IEA based on Casp8 (Rno)
- glulb: implicated via orthology, IEA based on Glul (Rno)
- kcnk18: implicated via orthology, IEA based on sand (Dme)
- ptprz1a: marker via orthology, IEA based on Ptprz1 (Rno)
- lrp1aa: implicated via orthology, IEA based on LRP1 (Dme)
- kcnj11: marker via orthology, IEA based on Kcnj11 (Rno)
- chd2: implicated, TAS PMID:39180515
- dkk1b: implicated via orthology, IEA based on Dkk1 (Rno)
- piga: implicated via orthology, IEA based on PIGA (Hsa)
- gstp1.1: marker via orthology, IEA based on Gstp1 (Rno)
- dla: implicated via orthology, IEA based on DLL1 (Hsa)
- atp6v0a1a: implicated via orthology, IEA based on ATP6V0A1 (Hsa)
- etnk2 (ethanolamine kinase 2): implicated via orthology, IEA based on eas (Dme)
- kcnh6a: implicated via orthology, IEA based on sei (Dme)
- flna: marker via orthology, IEA based on FLNA (Hsa)
- slc1a6: implicated via orthology, IEA based on Eaat1 (Dme)
- il6: marker via orthology, IEA based on Il6 (Rno)
- top1a: implicated via orthology, IEA based on Top1 (Dme)
- mbd1b: marker via orthology, IEA based on Mbd1 (Rno)
- nars1: implicated via orthology, IEA based on NARS1 (Hsa)
- atp6v0cb: implicated via orthology, IEA based on VMA3 (Sce)
- ptn: marker via orthology, IEA based on Ptn (Rno)
- actb1: marker via orthology, IEA based on Actb (Rno)
- gdnfb: implicated via orthology, IEA based on GDNF (Hsa)
- gad1b (glutamate decarboxylase 1b): marker via orthology, IEA based on Gad1 (Rno) | implicated via orthology, IEA based on unc-25 (Cel) | implicated, TAS (ga2303) PMID:30200754
- pcsk1: marker via orthology, IEA based on Pcsk1 (Rno)
- kalrna: implicated via orthology, IEA based on unc-73 (Cel)
- itga3a: implicated via orthology, IEA based on ina-1 (Cel)
- spp1: implicated via orthology, IEA based on Spp1 (Rno)
- lgi1a: implicated via orthology, IEA based on Lgi1 (Rno)
- itga6b: implicated via orthology, IEA based on ina-1 (Cel)
- grin2ba: marker via orthology, IEA based on Grin2b (Rno) | implicated via orthology, IEA based on Nmdar2 (Dme)
- camk2d2: implicated via orthology, IEA based on Camk2d (Rno)
- ywhabl: marker via orthology, IEA based on Ywhaz (Rno)
- pld1b: marker via orthology, IEA based on Pld1 (Rno)
- stxbp1b: implicated, TAS (s3038) PMID:34083748
- cst14a.2 (cystatin 14a, tandem duplicate 2): marker via orthology, IEA based on Cstb (Rno)
- kcna10a (potassium voltage-gated channel subfamily A member 10a): implicated via orthology, IEA based on Sh (Dme)
- arxa: implicated, TAS (s3005) PMID:34083748
- slc25a5: implicated via orthology, IEA based on sesB (Dme)
- tnfb: implicated via orthology, IEA based on TNF (Hsa)
- tsc2: implicated via orthology, IEA based on TSC2 (Hsa)
- nrros: implicated via orthology, IEA based on NRROS (Hsa)
- ppfibp1a: implicated via orthology, IEA based on PPFIBP1 (Hsa)
- pgfb (placental growth factor b): marker via orthology, IEA based on PGF (Hsa)
- ngfrb: marker via orthology, IEA based on Ngfr (Rno)
- slc1a4: implicated via orthology, IEA based on Eaat1 (Dme)
- si:dkey-241l7.4: marker via orthology, IEA based on Reg3b (Rno)
- npy: marker via orthology, IEA based on Npy (Rno)
- badb (BCL2 associated agonist of cell death b): marker via orthology, IEA based on Bad (Rno)
- brat1: implicated via orthology, IEA based on BRAT1 (Hsa)
- gabrp: implicated via orthology, IEA based on unc-49 (Cel)
- ptgs2b: marker via orthology, IEA based on Ptgs2 (Rno)
- mt-nd6: implicated via orthology, IEA based on MT-ND6 (Hsa)
- zc4h2: implicated, TAS PMID:33035603
- exoc7: implicated via orthology, IEA based on EXOC7 (Hsa)
- dclk2b: implicated via orthology, IEA based on Dcx (Rno)
- avp: implicated via orthology, IEA based on Avp (Rno)
- pawr: marker via orthology, IEA based on Pawr (Rno)
- got2a: marker via orthology, IEA based on Got2 (Rno)
- il1fma: implicated via orthology, IEA based on IL1RN (Hsa)
- rab3db: implicated via orthology, IEA based on rab-3 (Cel)
- kcnh5a: implicated via orthology, IEA based on eag (Dme)
- ank3b: implicated via orthology, IEA based on Ank2 (Dme)
- nbeab: implicated via orthology, IEA based on NBEA (Hsa)
- cdk5 (cyclin dependent kinase 5): implicated via orthology, IEA based on cdk-5 (Cel)
- kif4: implicated via orthology, IEA based on Klp3A (Dme)
- kcnh7a: implicated via orthology, IEA based on sei (Dme)
- marcksa (myristoylated alanine-rich protein kinase C substrate a): marker via orthology, IEA based on Marcks (Rno)
- nudc: implicated via orthology, IEA based on nud-1 (Cel)
- gabrg2: implicated, TAS (udm302) PMID:31582559
- prkg1a: implicated via orthology, IEA based on for (Dme)
- cacna1bb: implicated via orthology, IEA based on CACNA1B (Hsa), cac (Dme)
- gria1b (glutamate ionotropic receptor AMPA type subunit 1b): implicated via orthology, IEA based on GRIA1 (Hsa) | marker via orthology, IEA based on Gria1 (Rno)
- nf2a: marker via orthology, IEA based on Nf2 (Rno)
- dkk1a: implicated via orthology, IEA based on Dkk1 (Rno)
- appa: implicated via orthology, IEA based on APP (Hsa)
- fgfr1a (fibroblast growth factor receptor 1a): marker via orthology, IEA based on Fgfr1 (Rno)
- si:ch211-125e6.5: marker via orthology, IEA based on Reg3b (Rno)
- dhps: implicated via orthology, IEA based on DHPS (Hsa)
- cdk5r1a: implicated via orthology, IEA based on cdka-1 (Cel)
- atp6v0ca (ATPase H+ transporting V0 subunit ca): implicated via orthology, IEA based on VMA3 (Sce)
- nr4a2b: marker via orthology, IEA based on Nr4a2 (Rno)
- gstp1.2 (glutathione S-transferase pi 1.2): marker via orthology, IEA based on Gstp1 (Rno)
- emc10: implicated via orthology, IEA based on EMC10 (Hsa)
- unc13bb: implicated via orthology, IEA based on unc-13 (Dme)
- si:zfos-2326c3.2: implicated via orthology, IEA based on mig-15 (Cel)
- kcnh1b (potassium voltage-gated channel subfamily H member 1b): implicated via orthology, IEA based on eag (Dme)
- lrp1bb (low density lipoprotein receptor-related protein 1Bb): implicated via orthology, IEA based on LRP1 (Dme)
- dusp6: marker via orthology, IEA based on Dusp6 (Rno)
- med11: implicated via orthology, IEA based on MED11 (Hsa)
- apex1: marker via orthology, IEA based on Apex1 (Rno)
- c1qa: implicated via orthology, IEA based on C1qa (Mmu)
- pigu (phosphatidylinositol glycan anchor biosynthesis, class U): implicated via orthology, IEA based on PIGU (Hsa)
- si:dkey-251i10.1: implicated via orthology, IEA based on sesB (Dme)
- gabbr1b: implicated via orthology, IEA based on Gabbr1 (Rno)
- si:dkey-63b1.1: implicated via orthology, IEA based on Bdkrb2 (Rno)
- grm8a: implicated via orthology, IEA based on Grm8 (Rno)
- pnpo (pyridoxamine 5'-phosphate oxidase): implicated, TAS (s3028) PMID:34083748
- grin2bb: marker via orthology, IEA based on Grin2b (Rno) | implicated via orthology, IEA based on Nmdar2 (Dme)
- kcna4: implicated via orthology, IEA based on Sh (Dme)
- drd2b: implicated via orthology, IEA based on DRD2 (Hsa)
- tsc1b: implicated via orthology, IEA based on TSC1 (Hsa)
- atp1a2a: implicated via orthology, IEA based on Atpα (Dme)
- erbb4a: marker via orthology, IEA based on Erbb4 (Rno)
- abcc8b: marker via orthology, IEA based on Abcc8 (Rno)
- slc1a5: implicated via orthology, IEA based on Eaat1 (Dme)
- chkb: implicated via orthology, IEA based on CKI1 (Sce)
- capn1: marker via orthology, IEA based on Capn1 (Rno)
- gapdh: marker via orthology, IEA based on Gapdh (Rno)
- itga6l: implicated via orthology, IEA based on ina-1 (Cel)
- npy1r: marker via orthology, IEA based on Npy1r (Rno)
- ago1 (argonaute RISC component 1): implicated via orthology, IEA based on AGO1 (Hsa)
- ndel1a: implicated via orthology, IEA based on nud-2 (Cel)
- atp6v1b2b: implicated via orthology, IEA based on Atp6v1b2 (Mmu), Vha55 (Dme)
- nfe2l2a: implicated via orthology, IEA based on Nfe2l2 (Rno)
- slc1a7b: implicated via orthology, IEA based on Eaat1 (Dme)
- gabrd (gamma-aminobutyric acid type A receptor subunit delta): implicated via orthology, IEA based on unc-49 (Cel)
- qars1: implicated via orthology, IEA based on QARS1 (Hsa)
- gad2 (glutamate decarboxylase 2): implicated via orthology, IEA based on Gad2 (Mmu)
- syt10: marker via orthology, IEA based on Syt10 (Rno)
- si:dkeyp-92c9.2: implicated via orthology, IEA based on cdka-1 (Cel)
- nos2a (nitric oxide synthase 2a, inducible): implicated via orthology, IEA based on Nos (Dme), Nos2 (Mmu)
- rasgrf1 (Ras protein specific guanine nucleotide releasing factor 1): marker via orthology, IEA based on Rasgrf1 (Rno)
- pdyn: marker via orthology, IEA based on Pdyn (Rno)
- tnfa: implicated via orthology, IEA based on TNF (Hsa) | marker via orthology, IEA based on Tnf (Rno)
- vtna: marker via orthology, IEA based on Vtn (Rno)
- got1: marker via orthology, IEA based on Got1 (Rno)
- cacna1aa: implicated via orthology, IEA based on cac (Dme)
- gabrb3: implicated, TAS (s3015) PMID:34083748
- endog: marker via orthology, IEA based on Endog (Rno)
- rgs8: marker via orthology, IEA based on Rgs8 (Rno)
- ppiab: implicated via orthology, IEA based on Ppia (Rno)
- bmp4: marker via orthology, IEA based on BMP4 (Hsa), Bmp4 (Rno)
- otud7a: implicated via orthology, IEA based on OTUD7A (Hsa)
- slc1a7a (solute carrier family 1 member 7a): implicated via orthology, IEA based on Eaat1 (Dme)
- sptan1: implicated via orthology, IEA based on SPTAN1 (Hsa)
- rhogd: implicated via orthology, IEA based on mig-2 (Cel)
- marcksb: marker via orthology, IEA based on Marcks (Rno)
- il1b: marker via orthology, IEA based on Il1b (Rno)
- atp1a1a.4: implicated via orthology, IEA based on Atpα (Dme)
- si:dkey-241l7.6: marker via orthology, IEA based on Reg3b (Rno)
- slc12a1 (solute carrier family 12 member 1): implicated via orthology, IEA based on Ncc69 (Dme)
- nacc1b (nucleus accumbens associated 1, BEN and BTB (POZ) domain containing b): implicated via orthology, IEA based on NACC1 (Hsa)
- plp1b: implicated via orthology, IEA based on Plp1 (Rno)
- si:ch211-125e6.11: marker via orthology, IEA based on Reg3b (Rno)
- rhoga: implicated via orthology, IEA based on mig-2 (Cel)
- aldh7a1: implicated, TAS (zf2074) PMID:29053735; TAS (ot100) PMID:29061647
- dusp1: marker via orthology, IEA based on Dusp1 (Rno)
- slc1a8b: implicated via orthology, IEA based on Eaat1 (Dme)
- cacna2d2b: implicated via orthology, IEA based on Cacna2d2 (Mmu)
- camk2d1: implicated via orthology, IEA based on Camk2d (Rno)
- chl1a: implicated via orthology, IEA based on Nrg (Dme)
- cacna2d2a: implicated via orthology, IEA based on Cacna2d2 (Mmu)
- phf21ab: implicated via orthology, IEA based on PHF21A (Hsa)
- slc12a5a (solute carrier family 12 member 5a): implicated via orthology, IEA based on Slc12a5 (Mmu), kcc (Dme)
- ncdn: implicated via orthology, IEA based on NCDN (Hsa)
- nacc1a: implicated via orthology, IEA based on NACC1 (Hsa)
- cacna1eb (calcium voltage-gated channel subunit alpha1 Eb): implicated via orthology, IEA based on cac (Dme)
- adamts1: marker via orthology, IEA based on Adamts1 (Rno)
- polg: implicated via orthology, IEA based on POLG (Hsa)
- l1camb: implicated via orthology, IEA based on Nrg (Dme)
- prickle1a: implicated via orthology, IEA based on pk (Dme) | marker via orthology, IEA based on Prickle1 (Rno)
- gjb8: marker via orthology, IEA based on Gjb6 (Rno)
- clcn3: implicated via orthology, IEA based on CLCN3 (Hsa)
- mt-cyb: marker via orthology, IEA based on Mt-cyb (Rno)
- mif: implicated via orthology, IEA based on Mif (Rno)
- nr4a2a: marker via orthology, IEA based on Nr4a2 (Rno)
- scamp5a: implicated via orthology, IEA based on Scamp5 (Mmu)
- actb2: marker via orthology, IEA based on Actb (Rno)
- lectin: marker via orthology, IEA based on Reg3b (Rno)
- atp1b2b: implicated via orthology, IEA based on nrv2 (Dme)
- ccr11.1: implicated via orthology, IEA based on Ccr5 (Rno)
- cacna1da: marker via orthology, IEA based on Cacna1d (Rno)
- grm7: implicated via orthology, IEA based on GRM7 (Hsa)
- slc12a2l: implicated via orthology, IEA based on Ncc69 (Dme), Slc12a2 (Rno)
- nrcama: implicated via orthology, IEA based on Nrg (Dme)
- kcnh1a: implicated via orthology, IEA based on eag (Dme)
- ppiaa: implicated via orthology, IEA based on Ppia (Rno)
- scn4aa (sodium channel, voltage-gated, type IV, alpha, a): implicated via orthology, IEA based on para (Dme)
- slc25a4: implicated via orthology, IEA based on sesB (Dme)
- grin2da: implicated via orthology, IEA based on Nmdar2 (Dme)
- vdac2: implicated via orthology, IEA based on Vdac2 (Rno)
- wnt2: marker via orthology, IEA based on Wnt2 (Rno)
- tsc1a: implicated via orthology, IEA based on TSC1 (Hsa)
- si:ch211-125e6.13: marker via orthology, IEA based on Reg3b (Rno)
- penkb: marker via orthology, IEA based on Penk (Rno)
- rrm1: marker via orthology, IEA based on Rrm1 (Rno)

Identifier: DOID:1826
Synonyms: aura; auras; awakening epilepsy; convulsions; cryptogenic epilepsies; cryptogenic epilepsy
Parent terms: is a brain disease
Child terms with annotated genes: Borjeson-Forssman-Lehmann syndrome (1); electroclinical syndrome (292); Baraitser-Winter syndrome (8); salt and pepper syndrome (1); Pitt-Hopkins syndrome (8); MEHMO syndrome (1); syndromic X-linked intellectual disability Hedera type (3); Christianson syndrome (2); autosomal dominant intellectual developmental disorder 60 with seizures (2); neurodevelopmental disorder with hypotonia, stereotypic hand movements, and impaired language (2); stress-induced childhood-onset neurodegeneration with variable ataxia and seizures (1); neurodevelopmental disorder with language delay and seizures (3); polyhydramnios, megalencephaly, and symptomatic epilepsy (1); neurodevelopmental disorder with hypotonia and speech delay (1); neurodevelopmental disorder with hypotonia, language delay, and skeletal defects with or without seizures (1); Halperin-Birk syndrome (2); neurodevelopmental disorder with seizures and gingival overgrowth (1); neurodevelopmental disorder with seizures, hypotonia, and variable spasticity (1); cerebellar atrophy, developmental delay, and seizures (2); cerebellar atrophy with seizures and variable developmental delay (2); neurodevelopmental disorder with ataxia and brain abnormalities (1); neurodevelopmental disorder with seizures, spastic tetraparesis, and vision impairment (1); microcephaly, epilepsy, and diabetes syndrome (2); autosomal recessive spinocerebellar ataxia 12 (1); developmental delay and seizures with or without movement abnormalities (1); microcephaly, growth deficiency, seizures, and brain malformations (1); complex cortical dysplasia with other brain malformations 15 (1); neurodevelopmental disorder with regression, abnormal movements, loss of speech, and seizures (4); intellectual developmental disorder with autistic features and language delay, with or without seizures (3); branched-chain keto acid dehydrogenase kinase deficiency (1); pyridoxamine 5'-phosphate oxidase deficiency (1); Kohlschutter-Tonz syndrome (22); KINSSHIP syndrome (1); visual epilepsy (49); status epilepticus (149); generalized epilepsy (60); focal epilepsy (106); Drug Resistant Epilepsy (1); Myoclonic Epilepsies (74); Glycosylphosphatidylinositol Deficiency (10); Febrile Seizures (18); early-onset epilepsy (5); Epilepsy, X-linked, with or without impaired intellectual development and dysmorphic features (1)
